# B cell, Cartilage

Organism: Mus musculus
Source: CellMarker 2.0
Tissue: Cartilage
Condition: normal

Marker genes (1):
- Cd19 (CD19 antigen): experiment (PMID 34400627)

Cell Ontology: CL:0000236
Papers: NGF-TrkA signaling dictates neural ingrowth and aberrant osteochondral differentiation after soft tissue trauma. Nature communications 2021 (PMID 34400627)
